Gene set: PMC7888619-pgen.1009309.s033.xlsx-S10 Table-S10 Table Coexpression Between ASD Genes Regulated By POU3F2 And POU3F2 In Hippocampus P Indicate The P-value For Coexpression POU3F2
Species: Homo sapiens
Database: Enrichr library Rummagene transcription factors
Study: PMC7888619
Set type: gene sets mined from supplementary tables of open-access papers
Resource: https://rummagene.com/

Genes (34):
- GABRA3 (gamma-aminobutyric acid type A receptor subunit alpha3)
- ADNP (activity dependent neuroprotector homeobox)
- NUDCD2 (NudC domain containing 2)
- GRIK2 (glutamate ionotropic receptor kainate type subunit 2)
- KMT2A (lysine methyltransferase 2A)
- NLGN2 (neuroligin 2)
- TRAPPC6B (trafficking protein particle complex subunit 6B)
- CHD7 (chromodomain helicase DNA binding protein 7)
- PER2 (period circadian regulator 2)
- CEP41 (centrosomal protein 41)
- CLASP1 (cytoplasmic linker associated protein 1)
- FOXP1 (forkhead box P1)
- TRPM1 (transient receptor potential cation channel subfamily M member 1)
- SETSIP (SET like protein)
- ARHGEF9 (Cdc42 guanine nucleotide exchange factor 9)
- TCF4 (transcription factor 4)
- NRXN3 (neurexin 3)
- KATNAL2 (katanin catalytic subunit A1 like 2)
- MEIS2 (Meis homeobox 2)
- TNRC6B (trinucleotide repeat containing adaptor 6B)
- CNTNAP2 (contactin associated protein 2)
- DPYSL2 (dihydropyrimidinase like 2)
- ZSWIM6 (zinc finger SWIM-type containing 6)
- CASZ1 (castor zinc finger 1)
- SETD5 (SET domain containing 5)
- PAX6 (paired box 6)
- TTI2 (TELO2 interacting protein 2)
- SET (SET nuclear proto-oncogene)
- CIC (capicua transcriptional repressor)
- INTS6 (integrator complex subunit 6)
- PHRF1 (PHD and ring finger domains 1)
- SHOC2 (SHOC2 leucine rich repeat scaffold protein)
- HDAC4 (histone deacetylase 4)
- TRAF7 (TNF receptor associated factor 7)
